# TG(24:1(15Z)/20:0/20:5(5Z,8Z,11Z,14Z,17Z))

Organism: Homo sapiens
Source: Harmonizome dataset HMDB Metabolites of Enzymes
Set type: metabolite
Association: protein-metabolite associations by manual literature curation
Measurement: association by literature curation

Genes (34):
PLB1, APOA4, MOGAT1, PNLIPRP1, DGAT2, CPT1B, LIPG, APOB, PNPLA4, LIPE, MTTP, PNLIP, CETP, LPL, P4HB, LIPF, APOA1, CPT2, CD36, APOA5, CES1, MOGAT2, DGAT1, CPT1A, MGLL,
LIPC, APOC3, SLC27A1, LIPA, APOE, PNLIPRP2, MOGAT3, PNPLA3, CEL

Link: http://www.hmdb.ca/metabolites/HMDB51993
